Organism: Saccharomyces cerevisiae S288C
Source: Alliance of Genome Resources disease annotations
Evidence codes: IEA electronic annotation

Associated genes (1):
- RAD1 (ssDNA endodeoxyribonuclease RAD1): implicated via orthology, IEA based on ERCC4 (Hsa), Ercc4 (Mmu)

Disease: xeroderma pigmentosum group F
A xeroderma pigmentosum characterized by milder symptoms and later onset of skin cancer that has material basis in homozygous or compound heterozygous mutation in the ERCC4 gene on chromosome 16p13.
Identifier: DOID:0110848
Synonyms: Xeroderma Pigmentosum, Complementation Group F; xeroderma pigmentosum, type F; xeroderma pigmentosum, type F/Cockayne syndrome; xeroderma pigmentosum VI; XP6; XPF
Parent terms: is a xeroderma pigmentosum
